# Subfertility, Male

Organism: Homo sapiens
Source: DisGeNET, curated associations
Class: Sign or Symptom

Associated genes (48):
- AR (androgen receptor): score 0.32; CTD; 3 papers
- CFTR (CF transmembrane conductance regulator): score 0.31; CTD; 2 papers
- MTHFR (methylenetetrahydrofolate reductase): score 0.31; CTD; 1 papers
- OGG1 (8-oxoguanine DNA glycosylase): score 0.31; CTD; 1 papers
- AHR (aryl hydrocarbon receptor): score 0.30; CTD; 1 papers
- ALDH2 (aldehyde dehydrogenase 2 family member): score 0.30; CTD; 1 papers
- BAX (BCL2 associated X, apoptosis regulator): score 0.30; CTD; 1 papers
- BCL2 (BCL2 apoptosis regulator): score 0.30; CTD; 1 papers
- CBL (Cbl proto-oncogene): score 0.30; CTD; 1 papers
- CYP1A1 (cytochrome P450 family 1 subfamily A member 1): score 0.30; CTD; 1 papers
- CYP17A1 (cytochrome P450 family 17 subfamily A member 1): score 0.30; CTD; 1 papers
- ACE (angiotensin I converting enzyme): score 0.30; CTD; 1 papers
- TSC22D3 (TSC22 domain family member 3): score 0.30; CTD; 1 papers
- ENO1 (enolase 1): score 0.30; CTD; 1 papers
- STX2 (syntaxin 2): score 0.30; CTD; 1 papers
- ESR1 (estrogen receptor 1): score 0.30; CTD; 2 papers
- FSHB (follicle stimulating hormone subunit beta): score 0.30; CTD; 1 papers
- NR5A1 (nuclear receptor subfamily 5 group A member 1): score 0.30; CTD; 1 papers
- GNRH1 (gonadotropin releasing hormone 1): score 0.30; CTD; 1 papers
- GPX4 (glutathione peroxidase 4): score 0.30; CTD; 2 papers
- HOXD11 (homeobox D11): score 0.30; CTD; 1 papers
- LDHC (lactate dehydrogenase C): score 0.30; CTD; 2 papers
- LHB (luteinizing hormone subunit beta): score 0.30; CTD; 3 papers
- LHCGR (luteinizing hormone/choriogonadotropin receptor): score 0.30; CTD; 1 papers
- MDM2 (MDM2 proto-oncogene): score 0.30; CTD; 1 papers
- MTR (5-methyltetrahydrofolate-homocysteine methyltransferase): score 0.30; CTD; 1 papers
- MTRR (5-methyltetrahydrofolate-homocysteine methyltransferase reductase): score 0.30; CTD; 1 papers
- NOS3 (nitric oxide synthase 3): score 0.30; CTD; 1 papers
- POLG (DNA polymerase gamma, catalytic subunit): score 0.30; CTD; 1 papers
- PON1 (paraoxonase 1): score 0.30; CTD; 2 papers
- RAD23B (RAD23 nucleotide excision repair protein B): score 0.30; CTD; 1 papers
- SELENOP (selenoprotein P): score 0.30; CTD; 1 papers
- SOD2 (superoxide dismutase 2): score 0.30; CTD; 1 papers
- AURKC (aurora kinase C): score 0.30; CTD; 1 papers
- TP53 (tumor protein p53): score 0.30; CTD; 1 papers
- KMT2D (lysine methyltransferase 2D): score 0.30; CTD; 1 papers
- CDC14A (cell division cycle 14A): score 0.30; CTD; 1 papers
- NR1H4 (nuclear receptor subfamily 1 group H member 4): score 0.30; CTD; 1 papers
- CST8 (cystatin 8): score 0.30; CTD; 1 papers
- TDRD7 (tudor domain containing 7): score 0.30; CTD; 1 papers
- DROSHA (drosha ribonuclease III): score 0.30; CTD; 1 papers
- ELOVL2 (ELOVL fatty acid elongase 2): score 0.30; CTD; 1 papers
- NSUN7 (NOP2/Sun RNA methyltransferase family member 7): score 0.30; CTD; 1 papers
- TAS1R3 (taste 1 receptor member 3): score 0.30; CTD; 1 papers
- DNAAF4 (dynein axonemal assembly factor 4): score 0.30; CTD; 1 papers
- NANOS2 (nanos C2HC-type zinc finger 2): score 0.30; CTD; 1 papers
- GNAT3 (G protein subunit alpha transducin 3): score 0.30; CTD; 1 papers
- ENO4 (enolase 4): score 0.30; CTD; 1 papers

UMLS: C0848676
